# PeramiFlu

Organism: Homo sapiens
Source: DSigDB
Evidence: Therapeutic Target Database

Inhibitor (4):
- PDE4A (phosphodiesterase 4A)
- PDE4B (phosphodiesterase 4B)
- PDE4C (phosphodiesterase 4C)
- PDE4D (phosphodiesterase 4D)

Drug s (4):
- PDE4A (phosphodiesterase 4A)
- PDE4B (phosphodiesterase 4B)
- PDE4C (phosphodiesterase 4C)
- PDE4D (phosphodiesterase 4D)
